Organism: Homo sapiens
Source: Enrichr library Jensen TISSUES (part 3 of 5)
Set type: genes or proteins expressed in a tissue or cell type
Resource: http://tissues.jensenlab.org/

Genes, continued:
KIFC2 C11orf24 CCKBR OR4C3 VTI1A FBXW5 PARP11 TIMP4 ZCCHC9 TMED1 AIP DPH6 AKT2 AQP9 SUSD3 PKDCC ITGA11 GCG TNS4 LIMK1 FTCD ANO2 ZNF101 STRA6 DDX42
OXA1L PSMC3 ASB6 SPIN3 PSMD2 PCYT1A IFT52 LCMT1 H1-2 MFSD8 CNN1 MAVS ATP6V1G2 TSPAN5 CD1B CDH9 TAF7 IQGAP3 LPXN ATG13 LAMA4 PTRHD1 ELP6 MTX2 PARD6G
TEP1 ZNF211 AGPAT5 RPL26 TGOLN2 ANKRD40 RBM6 BOLA3 FAS WDFY2 EEIG1 CAMK2G ACTN2 TTC5 NAA40 EDAR OGFR LRP5L GNA11 DEDD2 HYCC1 RHOT2 EPX KDM1B SARAF
PABPC1L AVPI1 PTPA LINC02903 VWA5B1 HPRT1 FCGR1BP SMPD3 CD40LG DMTN SLC25A41 XKR3 WDR47 ABCA7 PCARE ARRB2 TMEM45B VSIG8 TRAF1 APBA3 FAM27B CACNG3 PABPC4 GOLGA8K ARNT
NLRC4 CNEP1R1 DNAAF5 B3GAT2 MND1 TRIOBP ING2 NUTF2 OSCP1 UBXN2A USPL1 AFF1 FNDC9 RNF217 APH1A RHOT1 HILPDA CPEB1 RPL13 RAB43 LINS1 FGL2 MIER2 SERPINE1 LRP10
CYBA DOK6 LRRC49 NCEH1 ACSF2 OTC LRRC8D ZNF28 TPRA1 SNX16 BPGM KBTBD8 FKBP8 RAB31 CHD9 TRPM8 RETREG3 HPCA AKAP6 LDB3 MAP3K11 KCNAB2 NDUFB11 CLDND1 BDP1
CEP19 CD58 PGBD4 MGAT4A CWF19L1 GGCX PRDM11 VANGL1 WDFY3 BDH1 SH3BP1 PRAM1 RCN2 PTGER2 ABHD4 ILDR2 UBR1 APEX1 ZNF75D TMEM201 ASF1B MRPS7 SIPA1 YAP1 TLDC2
EIF4G1 CCDC198 ZNF571 SRCIN1 CKMT2 FPR1 PHAF1 DUSP8 AK2 TMEM154 SLC9A5 ATP5PD KCNK5 ZNF7 DIRAS3 UBR4 C14orf119 ROR2 EIF2B5 TAS2R13 ATG10 F5H5A5 COMMD7 PSMD1 DDX10
PRR11 ZNF500 SEC24C ECM1 SAMSN1 TMEM39A RFX3 RAC3 HLCS VKORC1L1 S100G PADI3 ZNF148 SSX2B CCDC7 DCAF1 ADCY9 H2AC6 BATF2 NGDN NLRP9 HM13 PM20D1 TNFSF11 KLHL11
MAGOHB ARL1 NTMT2 HLA-DRA TMPRSS11B LCA5 SPDEF PPM1D UBE3C C6orf136 TM2D3 KERA C1D ACTR1A DAPL1 IL20RA PACSIN3 SKP1 TMEM59 RNMT DEFB115 PDZD2 IRF3 C10orf95 SIRT4
LRRC27 DYRK4 CRBN TMEM164 ARSH AGAP4 SPRY3 LYPD1 ANXA8L1 TRIM50 NOL12 XPO7 ANKRD6 CCR3 NKAIN1 HINT1 RCOR1 THOC3 RABL2A DEFB127 YP021 NECTIN3 MTFR1L GALM VMA12
PGLYRP3 EVI5L HS3ST3A1 FAM114A1 B4GALT1 ERC1 ARHGAP5 ZNF586 MRPL15 FAM50B IL7R ZNF608 SIPA1L2 FAM13B ZSCAN12 DHX58 IL12RB1 PCM1 MED11 PTGES2 CD70 MOCS3 PLAA F6X152 SNU13
GRIK1 FAT3 FNTA LLPH DNMT1 SLIT3 PROS1 DDX1 CDIP1 MYCBP GTF2I MYF5 KRAS HERC1 DNASE1 TUFM SPHK2 MVB12A ELOVL5 CACNA1F RNASE1 FBXL19 GBA2 C1QL3 OR6K3
TESK2 SLCO3A1 BIN2 ZNF574 NCAPH SOX7 BTN3A2 C9 BTBD3 NPS DGCR6L DXO GGCT TTC14 DUS1L HSPA6 EP400P1 SIDT1 MT-ND6 TRMT13 RPRD1A TPM4 PRSS27 RPA2 TOR1AIP2
IL2RG KLHL27 SLC6A14 EPHX2 SLPI OASL MRPL32 CYP4X1 PDE2A WDR35 NES KDM6B RAB27A TNFRSF10A ABHD17B NAIP DNAJB4 SLA2 SLC25A16 BICDL1 SASS6 HSD11B1 ECT2 RHBDD2 RAB27B
C10orf71 GRSF1 ARMC6 PCDH1 EIF3K SLC6A13 HJURP CAPN1 PSMB11 LOC100288336 CMC1 IMPACT MYO7B ZNF321P BTG2 SERGEF RNF149 NAV1 GOPC SPP1 EPS8L1 FAAH SPATA46 ACO2 ZNF112
FAM135A PIPOX ROBO1 GRAMD1A RNF216 H4C12 MAK INPP5E NCDN ACER2 ATP8A1 ZNF454 INTS7 CDK4 RPGRIP1L PBK RYBP CITED4 GH2 PELO CDYL TMEM256 RLIM KDELR2 MPIG6B
PPFIA1 NHSL3 CKS1B PLSCR1 GLI2 PDK2 TSC22D3 GTSE1 CHCHD7 CCDC93 FMO4 LMBR1L FAM3B VMAC DHX34 MINDY2 OTOA CEP120 H4C6 BMP5 TMSB4Y PLPPR2 PTPRM CCND1 KCNQ5
CLDN4 E2F6 PTPN18 KRTAP9-6 AMY2B GPATCH1 ZDHHC16 IL1RAP TRPC7 ZNF281 ZNF697 FBXO34 ASMTL SLC34A2 C18orf32 CLPS SLC47A1 LAMP3 KRT36 SREBF1 CD63 FAM222A ZNF575 SMPD2 RAB17
RGPD8 ASAP3 FAM111B ZXDB OVCH1 CFAP96 C7orf25 TGFB2 ANKRD22 PTDSS1 RASA2 RPS6KA1 NXT2 CCDC163 FAM47E LAYN PHETA2 FAM13C LIG1 DNAH17 CFAP410 TDP1 ARFGEF2 CYP46A1 CLDN8
TUBGCP6 CLU VSTM2L LRRN2 IZUMO1 TRIM27 DEFA1 PUS7 SFRP1 SSBP4 FBRSL1 LGI3 TBC1D26 SLC17A2 GNB2 OR2D3 HLA-DPB1 LINC02694 LMNB1 GIN1 NAPB UNG WEE1 N4BP1 HNRNPUL2
CFHR4 THAP12 TMEM259 SYCE3 CFAP68 DNAJC7 AGPAT1 NDC80 ARL13A ANKK1 BLOC1S2 S1PR5 C10orf90 NUP85 STYXL1 LAMB4 SUV39H2 KCNJ15 PPP4R3A NRROS COPG2 ASB2 WDR75 BMF ANKRD28
RORC TRIM2 TXLNG AP1S1 RAB4A KATNAL1 ARMC10 NSRP1 SIX5 KHNYN COX11 EXOC3L2 BTN1A1 ARPC5 NUFIP2 LAT2 ETV1 VWC2L PCDHB11 GTF2H5 GNAT3 SCAMP3 MRPS6 NIP7 TRIM5
SUPT4H1 MARS2 CCT8 IL12RB2 FLJ22184 HFM1 BEX1 TAX1BP1 BIRC8 SSC5D AASDHPPT PBXIP1 MMADHC DNASE1L3 F2RL3 KAT5 WNT5A RGPD2 SLC2A10 STOM ZNF557 MCOLN2 ESRRA HAND1 CCDC6
ADAMTS7 NABP2 SOX18 PLP2 LIPT1 BCAP29 RABGGTA POC1A TRAPPC11 HYDIN MYOT GPR63 GNE PIK3R5 RRBP1 SV2C MS4A8 RCAN2 POMK KCNIP1 INCENP CD3D NRDE2 ERCC6L2 NUDT19
MISP C9IZ59 CCDC149 LOC100996485 SPZ1 PIK3C3 PRKAB1 MYMK F5 L3MBTL3 PIGX MAML2 HSD3B7 CDC23 PHLDB3 OR2B11 TENT5B DDX11 DDX27 PIGV PLXNA1 SMCO2 RIC1 AKR1A1 ITGAL
TMEM132A IL33R CDH3 GNRHR2 PPP3CC EXOC3 ZNF519 REV3L CS TMTC3 OXCT1 NCBP3 TMBIM6 PNPLA3 FAM117B LGALS8 GPRC5D CRYBG3 SUMF2 CREBZF ABCC3 DCXR CPXCR1 UBALD1 TNKS2
FTMT PSG5 OSBPL3 ESCO2 PEX7 IFNK NSUN6 WSB2 FUT5 PEX1 SYCP2 CKLF ARVCF METTL24 ATPSCKMT MCL1 FXR1 PXN ZBTB9 TEX30 REG4 CNTNAP2 ENDOV ZNF772 SERPINA3
LAMTOR3 ANP32B OR5L2 SLC35F5 AASS OLFM1 ADIPOQ POM121L7P LMX1B TMEM209 KIF20A HSPA9 PEG10 DUSP5 CTBP2 ST8SIA3 ZBTB35 PPIA MYOM2 ACOT12 OR10R2 MED7 PCDHB16 SLC12A7 AKR1B10
DEUP1 CYP7B1 ZSWIM3 BECN1 KRT6B WFDC10A SH3GLB1 EGFL6 MGA ZNF706 VAV3 ZC3H8 FAM133A SQOR C1orf216 PDPN TREML4 Q6ZUH9 PIAS1 ZFP36L1 PSMD7 UNC45B CNOT8 MARK3 ANXA3
RGPD6 F2Z313 ADORA2A ADRA1B SLC25A33 SPMIP7 TSC22D2 OSBPL5 ZNF385A WDR13 DGKD RIC3 CIMAP1D NMD3 XPNPEP1 AIRE WHRN CTNND1 STX2 NUP43 STXBP1 NDC1 JARID2 FSTL4 FN3KRP
CBL NSG1 RAB28 SLC25A40 IKBKB TRIM66 ZFAND2A ATRNL1 PSG8 AFAP1 PSG11 YWHAE NEK10 GARS1 RRH ACSL4 TIRAP SYCP3 OTUD6A DSG1 SGCG GLYR1 SLC24A1 KPNA5 CEP63
ZDHHC21 CRAT TOP3A YAF2 MIF INPP5B JMJD1C HS1BP3 UBE2K RNF182 SHARPIN LIG3 PYCARD CLEC4M MTERF4 PWP2 PLLP RALGPS2 EMC7 PRELID3B MBD3 CD1E ZNF135 ZNF835 TFB2M
GAS2L2 MICALL2 IKZF2 RNF32 MSH2 ITFG1 SVIP MRPL3 ZNF749 SLC17A7 DECR1 PAXX SLC13A2 N4BP2 PIDD1 CSTF2 HMGA1 MICB TTC19 CCDC60 F5H898 TSPAN9 STX1A CNPPD1 GJD4
DNHD1 GON4L PPARG AP2A1 GTF2IRD2 ABR ZRANB1 SPTBN1 FIBIN ZBTB1 PRICKLE1 TGM5 DCDC2B AKAP1 IFNG HSF2 NR1H3 RBM46 SCAPER NSD2 BPIFB1 OR10G7 NMB ANKZF1 CST9
CDCP1 YTHDF1 DDX24 JAKMIP2 SLC6A17 ZDHHC19 NIN RPL5 TSPYL4 CD300A COL6A5 ZNRD2 DDX25 MYO18A CHRNA3 EIF1AY PRTG PLCXD1 CA12 ATXN1 HS6ST2 ZNF80 RXFP3 RRAGD UBE2F
COL5A1 OTP HNF1B SAMD7 TEN1 CALHM1 B3GALNT2 CFAP299 AKR1C8 MAP7D2 SMPD1 UBE2A NEXMIF PHLDB2 PDLIM3 NT5DC2 ELMOD2 HLA-DRB5 C22orf23 NEUROD2 A1CF RBM3 LRRN3 STPG1 DENR
TDRP HSPB9 YIPF5 TBL1X TCAF1 CERCAM PPIF GYPC NLRP13 FAM91A1 NANP VIP PLXND1 FNDC5 COLEC10 RUFY4 COLGALT1 CUTA GPAM KISS1 RNF148 ZNF329 TPI1 KDM4E MAP2K3
IRF5 FBXO30 NFU1 STN1 CAV1 GIMAP5 EFHB PRPF6 PRKCE CST8 ARPC4 PTRH1 GLB1L PI16 PGP EED SLC38A12 SLC16A4 CNOT4 WBP11 STAB1 NCAPH2 SPINK6 MYOC XXYLT1
TDRD12 HDAC10 ZNF264 RAB39B PLCH1 EPHA1 YME1L1 MCM4 CAVIN2 ZNF22 PPIE WFIKKN1 CFAP418 GPIHBP1 MVK LRRC58 FNBP1L C1orf122 SLC22A5 JUP MMUT CASP9 NDUFB8 SVOPL ZNF217
AVIL GNA12 ISM1 COL6A2 CD5 FKBP5 TMEM161A CNBD1 ANO1 ARSA C1orf87 TPP1 C14orf39 RBP5 SELENOS PPM1L NUCB1 MAGOH SMAD5 EPPK1 HOXB3 HIGD1B DBP CDAN1 NANS
ANKAR WNT7B LOC100506302 NUDT17 TMEM92 SRSF10 ASB1 IL4R FCRL5 PRMT7 SRP68 CRISPLD2 LGALS2 REXO2 CBLN3 PANK3 KIRREL1 SECTM1 LYPLA1 RNF103 CPEB2 NUP98 VBP1 RSBN1L PPM1E
FBXO8 PAK1IP1 VPS29 IQSEC2 RTP2 SLC25A10 ZNF17 RAN HSD17B1 GIPR SCD MRTO4 MANSC1 CFAP45 INTS15 TRAPPC4 PLD3 MED12 IRX5 IGSF6 HDAC1 LIPI GSDME EMC9 GCM2
PABPC1 DCAF4 DDX18 UGT8 TRIM41 HMGN2 JADE3 SOX4 GABRB3 RFXANK CNKSR1 DAP3 GLUD1 SLC39A1 DNAJB5 MRPS15 CLIC3 SPEF1 KCNG4 TIMP3 RPL41 CCDC137 EEF2K SETD4 UBE2E2
GEMIN5 CILP2 KRT84 MAPK6 CCNE2 CNNM3 MYH15 RER1 ZC2HC1A DONSON CA5B TMEM150B UPK1B SERINC2 KCTD8 RBBP7 ZNF599 ME1 SPI1 TUBG1 RBFA ASH1L CD5L ACTN4 NEK2
SFT2D3 VCF1 MRPS27 RNF123 PRDX3 BLOC1S5 RAB8A AVL9 TBC1D3 FAM117A ZNF366 AGR2 EFHD1 LINC02908 CD47 FAM81B CEACAM3 KRT17 DHRS9 AADAC GFPT2 GIMAP6 SCN2A NXPE3 PLAGL2
FYB1 P4HA1 DOCK11 SP1 CCN2 DCUN1D3 NPY4R SP100 MYH1 SERPINF2 NIFK ASTL CHP2 ATN1 ZC3H11A SENP5 FAM180B RASA3 PCGF6 DORIP1 LTO1 CFAP61 TFE3 CHST12 GSDMC
RPAP3 ATF4 SCN3B TMC3 ADCY4 POMT1 TNFAIP6 CUEDC2 PSG2 CENPP ALG6 SYF2 GUCY2F TBC1D21 GRHL1 GDPD1 MYO5C DCN ABHD18 MID1IP1 LOXL3 PUM1 CCIN NPAT PCDH18
DMAC1 B3GAT3 NCBP2L RFNG ANGEL2 CAPN9 GALNT18 MRI1 ZNF341 TDRD7 AMY1A E7EQL1 IL6 SOD1 HSDL2 ZNF223 ZFC3H1 ELP2 C19orf12 FBXL2 GAL RBMS3 CD2AP ATP11C TLR7
LSM7 NAALADL1 MLXIPL ZDBF2 PHLPP1 AFF2 MSTO1 TTC27 NOVA1 RFX1 FZD7 MARCHF6 LSMEM1 KRT28 MTA2 GREM2 EPS8L2 CSNK1D ADAM32 PICALM ST20 FDPS SPMIP6 CA3 NUFIP1
ANG NEK9 RNASE10 TTK IGFALS AHSA1 DCDC1 IL17RC QSOX1 BCAR1 PPP1CB CCDC80 ZNF585B CEP126 STAM SPOPL ZNF268 ARAP3 FANCC JAML FAM53B ALDOC HPCAL1 GATB NCOA3
GIMAP2 CHSY3 NBEAL2 PLAGL1 BCAP31 YY2 BCL2L15 MTIF3 VEGFA ARHGEF1 RILPL1 TMEM116 AS3MT OSGIN2 ACRBP CBY1 EYA2 SLX1B YK019 RAB1A BIVM ZNF227 A6NFM0 UBE2V2 RPUSD4
MARCKS CLTB CCL11 HMMR SERPINB3 DDC HAS1 AMPD3 SLC2A5 SLF2 PFDN4 C6orf62 FAM187B UNC50 ZNF354B ENTREP3 CEP112 MMP3 RING1 C5orf15 SLC27A4 RNF125 ANKRD30A LRP8 NCKAP1
ACSM3 TTC9 YOD1 ERGIC3 TTLL5 SHC3 ACKR3 GPR176 MET CENPQ ACBD5 ACBD4 OPALIN THAP11 ZNF19 ELMO2 DNAH14 TAOK3 WARS2 VEPH1 ZNF746 JAG2 CNTRL UCHL3 CCT8L2
ZNF689 CEP250 NCALD TIMP1 DYDC1 MRPL49 HFE ANKRD45 P2RY4 ARMCX4 ARG2 EXPH5 SOX30 NCF4 PLK4 PPA2 INAVA STON1 SMG8 OLAH BEND2 CSTF1 CCDC160 RAB26 GMPPB
BRMS1 CALY INSIG1 ABHD17A SLC27A2 ZFX POP5 PGS1 HNRNPA0 SLC4A1AP SLITRK4 ALDH3B2 SNAI3 CCDC51 NCS1 EIF2B4 CSPG4 ACVR2A NCAM1 I3L0H9 PTGR3 AGTPBP1 CLINT1 UBL4A TMEM114
POLR3D CLDN6 AGTR1 TMEM231 ABCG5 CIMIP1 GTF3C1 ETFBKMT STK10 HERC2 SLCO6A1 DUSP16 HMGN4 GLYCTK KIAA0513 MTIF2 PPIL4 CHRM3 PZP DHRS4L2 IRAK4 VXN BSG METTL3 KTI12
SDSL VGLL4 LINC01600 GARIN3 STON2 ZNF343 MKKS KCTD13 ASTE1 CAVIN1 GABRQ YJU2B DKFZP667F0711 LARP4B SMOC2 TRIM47 ZSCAN23 ETFRF1 BFSP2 FN1 COL6A3 ZNF44 FAM174A PEX16 RLIG1
TCF19 FAM153B MLLT6 TUBB4B HIGD1A GNAT1 ZNF827 ZNF14 EGFL7 CDH17 ZNF552 IGFBP7 I3L0A6 MAEA ARL2BP OSBPL1A DLGAP1 CLIC5 DCAF8 NOVA2 LY75-CD302 TPCN1 ITGAD ANKDD1A PDS5A
MS4A13 MN1 IFI6 FAM234B GRPEL2 SH3RF2 PPBP LHX9 MCTS1 CD33 ZNF532 ZNF347 PHF2 FAM20C PREP GINS2 RPL38 ICE2 LINGO2 NDUFS4 CMTM7 ZNF581 CALCOCO1 GARIN5A RUFY2
PLB1 ARRDC1-AS1 BAIAP2L1 NRAP ABCB9 SEM1 WBP2 CTF1 NCOA4 MZT1 FEM1C BTRC CPSF4L CDC34 UQCRB BSPH1 BANK1 PCBP3 TEDC1 ABCC2 GAB2 CCT5 PRSS37 RIN3 KCTD11
ACTB EEF1AKMT3 JMJD4 TAF11 SRGN N4BP2L2 ARL16 ARL3 MIDEAS FGFR2 COA3 RGS19 LRPPRC CDH20 RAB38 WIF1 CCR7 NPY UTS2 LGALS3 USP16 LILRA1 KIF3C GRM4 C21orf91
CATSPERT GALP PSMC6 SMURF1 IGSF10 TRIM59 RASGEF1C ZNF569 LILRA2 TRHDE MPV17L2 GPX4 MRPL58 STOML3 GGN PI4KB YLPM1 STRN4 DLX3 UVSSA PLEKHA5 ABCD2 DNAJC28 WNT4 GNAZ
MRGPRE SF3B3 ATXN7L1 VASH2 SNORC DMXL1 IL36R KIF17 DHX37 NFE2L1 WDR89 RIMS4 TLR9 RGL2 DDRGK1 SUMO1 LMAN2L TSLIG2 SYN1 FRG2 SPDYC ZNF518B CHRM2 QRFP STRIP2
TMEM163 RNF7 PTX3 FRK PYM1 SLC2A12 LYSET RPL37A PTPN4 PSG1 ANKDD1B CCR6 GUF1 STARD3 CFAP54 C1orf105 STAG2 TMEM109 OTULINL ACOX2 TACR2 EPM2AIP1 MREG LCNL1 SNX19
CD300LD PEX39 SLC16A1 F8A1 TXNDC9 PTPN23 PGAP1 EGFR DSTYK CSDC2 KLHDC10 RACK1 PRKG1 Q8NAS8 COL2A1 PNMA6A MYL12B MYH14 RNF25 ID4 COPB1 MOV10L1 PPP2R5E LEPR SLC37A2
AGFG2 IMPDH2 TSFM MMEL1 ZNF880 PLEKHO1 MEX3C C11orf68 ORMDL3 STX17 GNG4 ERICH5 IGSF11 H2AC17 ZNF473 DIAPH3 TPM1 VNN1 METTL14 ABCB1 SRBD1 ZNF684 NKX3-1 TMEM233 LHFPL6
RPS11 PSMA2 TMEM74B GFM2 RSPH6A HTRA3 SIGLEC9 CCDC152 TUBB3 SLC44A3 OR10Q1 GSTM4 CHRDL2 RIPK3 HECW2 UTP23 DRC3 CXCL14 CD163 SNRPC ACTN1 EEF1A1 NHERF1 JMJD8 RNFT1
CTSS PLCB3 CMIP TTBK2 VRK3 IHH CNP MAPT CINP NDRG4 A8MW02 AMELY MAP4K2 CETN2 RPS6KA6 AK096379 PAX8 TPP2 GSTA1 INSIG2 ATP2B4 GRK7 CDC123 GARRE1 COMMD2
DHRS7C DNAL4 XRN1 GATD3 NTAQ1 INTS11 RAB3B IFT46 MSMB CALHM6 CASP16P CHPF2 PITPNB ZNF777 CD37 EPC1 MUM1 ZNF23 CD40 STK40 PCBD1 TRAPPC12 MORC4 ZNF431 ZBED5
KRTAP21-3 RHBDF2 PPP1R37 SMAD2 ITLN1 MEF2C ACAP1 VPS4A USP19 EIF1B AZI2 STAMBPL1 CYTH1 KIN TMEM131L CYRIB GUCD1 RBM12B-AS1 MFGE8 CIMAP3 FCHO1 ALOX15B ZFP64 CHMP4A EME2
FGFR3 NME4 FAM78B CAPN15 TIAL1 PPM1N NLRP4 VAT1 LHFPL5 NDUFC2 CHRAC1 SNAPIN ZFP41 ALOXE3 LGI4 UBE2O USP50 TNFRSF13C TMEM255A RHOD CPPED1 CLNS1A BAZ2A ZDHHC4 SLC14A1
CFAP184 SAPCD1 ICE1 TGFBR2 ASB8 OR4P4 LINC01560 ARHGEF12 NSD1 TEKT2 PHF6 TCTN2 ZNF214 CXCR3 SLC23A2 TERB2 SPIDR BBC3 ACSM2A FOXA1 PLPP3 DHX40 MSC MRPS18A ZNF784
PENK TRAP1 PCOTH DENND10 ADAMTSL3 CDK5R2 TP53I11 TUBB8 BCAR3 ABCB10 IL25 ADGRE2 UNC13A TMPPE WASF1 RGS7BP MRPL20 KANSL2 CCDC28A HMGCS2 NRGN TBC1D22A TNS3 RPS3 STAC2
ENTPD7 TNNC2 ANKRD13C-DT PIGO DAB1 SLC22A11 VPS51 RASSF8 ZNF778 GLA EHMT2 CEBPB CRIPT SIX3 CPNE3 STX16 EIPR1 ZMAT5 GPRASP3 IQSEC1 ATP1B1 LYRM1 CD86 TDO2 SLC2A13
GLUL OR6B2 RELL1 CENATAC MOK PRDX1 JMJD7 PHYKPL NIF3L1 MS4A4A PGK1 PGRMC1 ADAMTSL4-AS1 NRP2 HHIP LYVE1 ZNF676 GABBR1 MKRN2 IFI27L2 MROH2A RNF175 TNFRSF9 PTK7 RAD54B
SLC39A6 FUT4 SGIP1 ITGB4 CNNM4 NCSTN CAPN2 RPF1 AIM2 SLC22A23 L3MBTL2 GLO1 OTX1 MRPS5 ASAP1 F3 ZNF622 DCUN1D2 FOLH1 TRIM58 SLC12A2 ITCH RPLP2 EMILIN3 IGFBP5
DMRTB1 FERMT2 ZSCAN20 LYZL1 CLUL1 SPRED2 LGI1 ADAMTS18 SLC38A9 NCKIPSD CACNA2D4 IGHMBP2 APOOL RAPGEFL1 NXPH1 NXN TNNI1 MYOM1 DNAAF3 ADORA3 PRDM12 ERI1 ZNF660 ARID3A PRIMA1
USP49 PEA15 C12orf76 POLA1 GJB5 GPR143 SYK TSLIG3B DNASE1L2 SLC9A2 C1orf56 PLOD1 VAV2 INTS8 OR14K1 SLC7A10 ZDHHC2 NBR1 AHSA2P NUDT8 DOCK6 ITIH6 HSD17B8 CA4 C16orf96
LURAP1 TPPP3 UQCC4 RALYL GASK1B TEX26 ATP6V0C PABPN1 TOMM40 TCERG1L PRSS12 LOC388813 ANKMY2 EFNA4 USP38 DRG2 RNF220 TKFC FCGR1A FRMPD4 TFAP2A C10orf88 MT1F FCHSD1 PTGR1
RNF4 ZNF736 RGP1 ARL6IP6 SETD5 ELOVL1 MRPL38 AMELX OXR1 CDC25B EXO5 SPIN4 PSMD10 SKA3 USP17L2 AMER3 KLHL41 NOMO3 ASCL1 H1-8 TMEM67 KRT31 TMPO ADAMTS1 ARHGAP9
ZNF462 PMP2 THOP1 MRRF BNIP2 FNBP4 CXorf38 LONP1 KLHL33 TRIM60 SUMO3 CRIP1 FAM3C ANP32D ZNF528 TBC1D14 TAFA4 KRT25 MTF2 RUNX2 TBX20 COX10 MAF FLCN DGKQ
KRT82 SLCO1A2 ZNF26 POLG PPFIBP1 CDK18 SEH1L WWC2 LENEP UROS ACAT2 TRMT1L ZNF468 SPTB SBNO2 ABCA5 MRPL40 FBXO9 MCOLN1 GPX1 LARS2 C1R PELI2 EVI5 BORCS6
ANGPT4 ZNF615 KDM3A TTC3 SLC38A11 IMPA2 RAB5C ATXN10 TPMT PLPPR4 RASD2 UCK1 GALNT11 TBX19 USP17L20 ZNF565 DCAF15 GLRB TPRN SLC33A1 HIC2 IDH2 RB1CC1 A2BGT6 FANCD2
SERPINA5 PXT1 FLOT2 TTC17 HDX RSU1 TMEM61 NUDT2 SSX3 ZNF397 MPZL1 TMSB4X RMND5A GPC1 RTL8C ABHD5 SOBP ZNF543 CHD6 CDKL1 INHBA ATXN7L3 ATPAF1 ADAMTS9 DPY19L3
UGP2 ABCF1 MYO9A SNTA1 RPGR H2BC21 CHGB BTBD10 EVPL GRIP1 ANKRD13B NFXL1 TRIM21 BAK1 PSAP MRPL16 SLC31A1 KIF3B EPHX1 HBP1 PRPSAP1 YWHAZ CRLS1 CUEDC1 RPS10
RPL37 NIPA2 ALG9 VPS16 LHFPL1 NHLH1 OOSP1 TLX2 VCF2 CHP1 IFI30 MCMDC2 NDFIP1 KCNK3 MTMR14 ARHGAP32 PSKH1 CLK4 PDE8A GLRA1 SRP72 CPA4 HSF5 ADGRF3 PPP6C
ARMH4 RNF214 RANBP6 BNIP1 NR2F2 TAS2R4 WWC1 CD200R1 TMEM51 EIF2B2 GSE1 ARMCX2 GCAT ERBB4 HAND2 SHQ1 CAVIN4 TRPV5 APRT RXRA CFAP65 SLC2A2 NEIL1 RAMP3 RAD23B
TNNT3 AAAS NELFA COL1A1 GDF11 METTL9 ATG101 IFTAP TSR2 MBOAT7 DAPP1 RTN4RL1 CLDN15 WDR44 PCNP ORC1 B3GALT5-AS1 RBM28 SLC5A3 GPBP1L1 SS18L2 ZNF302 PAQR7 LIPG RRP1B
VLDLR LBH H2AJ FOXD4L4 GATAD2B CXorf65 PPIL1 PNPT1 GATAD1 DNAJB14 MRPL35 H3-4 SLC5A6 EIF3B TPTE2 SPATC1 PLAT RHOB SEC61A2 SLC25A4 SLC10A3 FGFR4 PLPPR5 PTMS CT45A2
INTU OFD1 ZDHHC23 C8orf44 PSMD12 CDK9 TMTC2 PDCD6IP HINT3 KCNJ2 ASIC4 ABRACL SRGAP1 LGR5 UBE2M TOR1A DPYSL2 TMEM186 ELP3 THBS4 ARHGAP17 MLANA PRRC2C PODXL LOC400891
CTNS ROMO1 MT-ND1 DUS4L B3GALT6 TSC22D1 DOK7 GTF2F1 FILIP1 SV2A CASP2 CPM PNLDC1 C19orf38 ULK3 MEX3D COPS7B MORN3 UIMC1 ZNF428 SMO SCP2D1-AS1 SGCZ SIN3B TOMM6
TJP3 TMEM37 THRA CORO2A RBM26 USP1 PCDH9 TP53INP2 ERCC5 ZNF687 INTS6 MRM2 TRARG1 NAPRT NUDT11 TNKS BDKRB1 SNAPC1 ZNF703 FKBP11 IFIH1 SUSD2 DIMT1 ITGB1 ID1
POLR2F NBEA NFATC4 HOXD1 FDXR MAS1 PSMB3 IL2 ANAPC13 SMR3A KAT6A LOC100131514 SPANXB1 DRC2 METTL22 MPPE1 FBXO21 FIBP TSNAXIP1 KRT8 SDK1 DMXL2 H2BC12 IZUMO2 ZNF592
RABL6 CCDC138 MDFI IGFBP6 ZNF839 CLCN3 NIPBL SPDYE4 SLAIN2 GTF2A2 ORM1 DEK CROT PDGFB MLLT11 KDM5D MED28 FUT7 CHRNB4 FRMD4A NOD2 MRAS RPUSD3 GPSM3 NKX2-1
LCAT PRSS57 OPN4 CMKLR2 SCNN1G H2BC8 RILPL2 UBA52 ARIH2 KLF11 EFEMP2 IL34 BTAF1 ADGRF5 SPMAP2 NWD2 ATP6V1G3 ANXA2 CILP LARS1 SLC6A7 SLC16A12 TXNRD3 ZNF512B 61E3
MFHAS1 KYAT1 ZNF600 VPS45 GKAP1 KCNC4 PDHX DUSP26 PHF8 ERO1B ZNF222 TLX3 B8ZZ52 APBA1 NMRK1 SLC46A3 PET117 P4HA2 THSD4 ARHGEF11 SH3BP2 GPRASP2 CIROZ PHACTR2 SEMA6D
CDK8 NFRKB KCNH5 ECSIT UBA1 TRIM44 TFB1M MTHFR MINAR1 GPD2 PCDHB5 MTMR10 MAB21L2 SEMA4F SOST BAAT BEX2 CIP2A DAZAP1 RNF180 TBC1D1 CDK7 PRMT3 RTTN CPSF4
UQCR10 CREBRF TLCD5 GRHPR FGR NAA11 SEMA5A CYP2B6 OGFRL1 PPP3R2 LAMC3 FLRT2 HOXB9 ME3 NUP107 DDX53 NCBP2 MFSD1 PPFIA2 MAX GIPC3 SNRNP70 MAPK15 ARHGEF4 LMNA
CPSF7 NAA25 GPT RPN1 CACNA1A HLA-A NUP62 DNAJC9 OR1M1 GMPPA ACOD1 PRMT8 USP35 FRMD7 MRPL24 TAAR1 ZBTB16 HBB PLEKHG1 PUDP VRK1 NFE2 ADH1B ANKRD53 SYCP1
WDR3 CDR2 ECHDC3 HEXB PGAP6 TFF2 ZCCHC3 NEXN NMT2 PADI2 PRPF38B ZNF710 MYH11 DCP1B FOXN2 RADX QRICH2 TGFBRAP1 EPRS1 EML1 OAS2 EFNA1 CANX TMEM205 NDE1
SCLY KEL FAHD2B NT5C2 TMEM184B DCTN1 ARL6IP4 ANKFN1 FP15737 CTTNBP2NL KIF5B UBXN10 CLIP2 BRCA1 TCP11L2 RAB15 MVB12B IFNA1 CDR2L SPSB1 EEF2KMT ARHGAP6 ANKRD18B KMT5C CD300LG
TMEM225 DIP2B ZNF174 FBXL16 ZNF157 LGALS9C GFM1 ZNF443 XPO4 PUF60 SMIM19 PLA2G4C RACGAP1 IST1 PAFAH1B2 ASIC3 SLC67A2 SNUPN ELOVL7 EVC SP110 ZNF808 CYP3A5 GRPEL1 MED9
MRPL9 FSD2 KRT6C MUC1 HCRT GPA33 TEKT3 AGFG1 JAK1 EIF2AK2 TEX264 LETM1 FLYWCH1 GSC2 ARTN PROX1 ATXN3 FZD2 ASGR1 MOGAT2 INKA1 DENND2B PTGDS CD209 PRORP
ABCG2 LDLRAD2 UCHL5 FAM81A KCNA4 SCAMP2 ATP5MK BAIAP3 SPOCK2 NR2C2 FAM32A TXNIP PKP3 LRTM2 MYO1E TMEM150A UNC5C STXBP2 SLX4IP TKTL2 DLX1 CCDC106 DRAM1 ANAPC1 TFIP11
RAD51AP1 SEL1L3 PMM1 TSPAN6 PCOLCE PARP10 PDGFRA CR1 SLC43A3 TTLL2 SELENOF TMEM65 PARD6B KLHL42 YDJC SRRM5 RTN4R TBC1D24 SLC15A2 MOSPD3 GIMAP8 B3GALT2 CYBC1 CGNL1 ZNF641
PCGF5 XPO5 PLVAP FER1L6 DTL RAB29 GFI1B TCF4 TARS2 FKBP10 ADGRG3 NOTCH2 FDFT1 DNAJA3 SCGB3A1 CAP2 FBLN5 NAA30 NUP58 NADK2 AXL ATMIN LMNTD1 CARHSP1 SBF2
STK32A CRAMP1 TGDS RFX6 RIMKLA MFSD6L BCS1L ZNF668 GRIN2D ACVR1B SPMIP10 STK25 SPOUT1 RAB3D TDRKH INHBB ABHD17C CTBP1 DNM1L FLOT1 PRKN NHLRC2 SLC2A4 LIN7A KLHL24
RIT2 AL583828 B3GNT5 STK38 SPG11 F8 AQP4 AP4S1 SOCS2 FOXN1 DPY19L1 SARS1 IFI44 MGP B4DUG6 JPH3 TGIF2 PLPP6 THUMPD3 TDG OFCC1 RPL21 PACSIN2 MT-CYB ELOVL6
CCDC22 ATG4B HEMK2 RALGPS1 EFNA2 SNX13 SLC26A1 LDHB FMNL1 GRHL3 MEF2A UCK2 CREB3L1 TRPC6 BMP6 WDR64 FGD5 ZBTB38 MAB21L3 DEFA4 SLC35A2 PRRG2 SIGLEC7 POLR1E ANKRD26
TNFAIP3 EEA1 AIFM3 NICOL1 IFIT2 KIF13A CCDC85A MRPL19 PPP1R15B AGAP3 GJA9 FOXK2 STAC3 CYP27A1 AACS NEUROG2 SPATA19 ANKIB1 TEKTIP1 KATNB1 IL36A SULT2B1 PPP1R1C TMEM170B VKORC1
GOLGB1 EXOSC10 MCM3 LRRC71 DCAF4L2 PIGQ THRAP3 PROKR2 QKI PHYH SLIRP VPS33B ZNG1A HK3 CLIC4 ALDH6A1 HERC4 HADHB PRUNE1 KMT2D HIGD2B OPHN1 FHAD1 ZNF549 GPX7
SF3B5 TRMT9B TMPRSS13 CYP4Z1 PEX2 NKAIN2 PKNOX1 PANK4 GP1BA KDELR3 LCA5L UST WDR73 NUDT7 CHI3L1 FGFBP1 CCAR2 FITM2 RBM20 ZFR2 GORASP1 SPACA1 TIGD1 PTK6 PLA2G4D
CRY1 DZIP3 MRO ZC3H6 SMOC1 QDPR STX4 LSM4 FAM53C HES3 P2RY10 BRSK2 TRPT1 PITPNC1 FGF2 LOC81691 SPECC1 RPS23 FARSA ANKS3 ABCC4 SIVA1 CTSF PAICS AIFM1
ADGRL2 PEBP1 DRAP1 SOX12 SIX6 HOOK3 RHOU TENT5A ZSCAN5A GABRB1 NELFB FAM219B BOLA2B VGLL1 RARG TAB3 BIRC6 TASOR CDC25C DACT2 LY86 CTXN1 DNAJC3 ZBTB37 ZNF461
ASB13 MRPS18C CALU ZNF670 BZW2 ZNF780A POF1B SPATA2 FGF7 PFN1 CCR1 GRIA1 GABRR2 FBLN7 CAMK4 SI TRAPPC2 ILF2 PRDX5 PODNL1 MYORG PTPMT1 ANKRD33B MSMP KDM6A
SLC44A4 ZSCAN1 VCL HTR5A CDC40 RNASEK-C17orf49 GDF2 IL10RA AHCYL2 DHAS1 ERBIN NXPH3 PAPOLG GINS3 H1-6 KIFC1 SURF2 MFSD11 OAZ3 PDP1 DLG4 TTC22 HCFC2 MNS1 SSR1
DTWD1 INF2 NSUN7 FLJ20373 ISL2 CCDC71 ATP1B3 LILRA4 BNIPL C8G EIF3F PSMD4 SUCLA2 OR1Q1 SLC4A8 HECTD4 CENPO CDKL4 MARCHF1 BMAL1 SAR1A CRYBB3 ZMYM6 ATP2C2 CYP2F1
ZBTB34 DPY19L2 POLR2E OR52K1 CHD3 RASSF5 CNPY4 SNX24 SLC26A8 AAK1 POU2AF1 CAVIN3 PEX3 INPP1 SLC8A1 NSDHL SOSTDC1 CST11 CD22 BST2 ACOX3 MKS1 RINT1 SLC12A4 FAM162A
DDIT4 PRPF31 CNIH1 TRIM25 UNC5B TADA2A SLFNL1 MOCS1 MAGEA11 LUZP1 SKAP2 CDC14B LAX1 LAPTM4B PMAIP1 SLC5A5 GLB1 MBOAT2 TIGD3 FAM50A IL31 PSMC2 CFAP20 CERS2 DENND4B
PTPN2 INTS3 CD164 SAXO1 PTGDR EIF2AK3 DEFB134 ABCB5 ASB11 ASRGL1 DNALI1 SRD5A1 SEC23IP CHIC2 ZNF792 CFAP263 AVEN BRI3BP ODC1 CEP128 CLYBL XPOT RABEP2 TMEM63A PGLS
SPRYD3 RECQL5 MKX MSH5 PCDH8 MXD1 USP36 SLC25A1 RELCH GPBAR1 NRBP2 PRF1 GEMIN7 SRRT BEX3 NKIRAS1 KCNE2 KANK3 MS4A3 GPR101 H2AZ1 GPR132 SYNCRIP ATAD5 TMIGD2
RPRD2 LSM6 SLC26A9 ZNF33A ATP5IF1 PEX6 ZNF582 TIGD7 NEU4 C8A ITPRIP BEND7 TG MSH3 RIN1 TBC1D12 ZNF566 PIP ELOA2 PREX2 EIF5A2 OSBPL2 CCRL2 DSG3 IRAG2
STX5 SAAL1 ERICH2 ABITRAM HPSE PHF7 MICAL2 KCNE5 ANAPC4 PTP4A2 MAPK8IP2 TGM6 NMNAT1 SFI1 SEMA6C LIMS1 PRR29 HLA-DQB2 DCTN2 NOP2 LRRC57 OARD1 DNAJC15 LIMD2 PLXDC1
IGLL1 ERLIN2 TAF1A ATG2A SLC12A1 FAM20B ZNF830 FAM216B MYL3 OCSTAMP CANT1 RBPJ CABLES2 DAZAP2 ZBTB45 FAM156A MAGEA4 NDUFA9 ZNF700 MCPH1 PRPH TRMO ITGB8 PCNX4 KCNMB4
ALPP GCLC SNX4 HHAT THSD7A PRR7 GLT1D1 AGPAT3 TGIF1 FRMD6 DMP1 ADAMTS12 CD1D HTR6 HMOX1 DIO1 PPP1R11 STRADB USP33 EBPL EDA RABGAP1L ASNS CHMP4B RENBP
USP9X GP2 GART CHST8 ELMO3 SLC25A37 STAG1 GANC BAZ2B RIDA RAB33A ASB3 PURA CT45A5 HMGCL DKFZP779J2370 TOP6BL HMCES ADAM20 CMTR2 AKAIN1 NUB1 GOLGA8R CLEC18B ONECUT1
TPRX1 ZNF236 CXCR1 SBNO1 PPP2R2A AQP5 AMPD2 MGAT4C KCNMB2 RNF138 NEK11 PTPRK AGK PLGLB1 ZNF514 BANF1 PMF1 BYSL MICALL1 NMI CD53 SNTB1 BMP2 ZNF800 FASN
UBE2G1 ZBED11 RFTN2 CDH10 CD3E FAHD2A BMX HYOU1 ZNF132 NDST2 EGR1 STIMATE-MUSTN1 PACRGL MARCHF9 GPRC5C MAD2L2 SLC9A1 PRICKLE3 MRE11 DET1 SRI LACTB2 CFAP73 B4GALT7 MGAT4B
RBP1 SURF1 LGALS3BP FAM27C DENND2A AAGAB OTUD7A BMP3 CARM1 TAF10 CNIH3 TMEM185A AGMO ATP6V0A1 PC NHS WDR43 CLCN7 CNPY3 ATP6V0B REEP2 HYI ARHGEF7 TGFA ADAD1
MORN5 DAB2IP FZR1 DRC10 TRNT1 DNAJC21 NUP50 FCGRT TIGD2 TNN PCDH12 APCS GTF2IRD1 FHOD1 KIAA2013 IL22RA1 MARCO FBXO7 ATG2B ZMIZ1 SP2 RIIAD1 KIF7 NARS1 HDAC5
TWSG1 EZH1 RRM2 PREX1 PAQR5 TMEM132B BACH2 FBXO22 CMTM8 DIAPH2 TCN1 MUL1 MORN4 TMEM9 SLC9A8 CDC20 LRPAP1 FAM209A KLF8 PSTPIP1 R3HCC1 PIK3IP1 TMEM41B CLTCL1 CSF1
NPRL3 TPH2 GAB4 PML LAMB2 ANGPTL5 CCDC184 FOXM1 GALNT16 SMC2 APLNR SLC1A3 TMPRSS11D POPDC2 HSPE1 ATP5F1EP2 ERF ZNF337 SGTA BTK A8MZ04 PDE1B PTRH2 SLC25A28 NR0B1
MIDN GJB6 GPR3 PRRT3 TSLIG3C CDYL2 STK3 OR11A1 TACO1 RPUSD1 MUC15 KRT85 ARHGAP42 SLC39A9 H2AX PGBD5 TRPC4 PCDH11Y HMGXB4 SEC31B C1orf52 RSPH9 CATSPERE MEN1 KIRREL2

Set: Lung
